# Zfp462 (zinc finger protein 462)

Organism: Mus musculus
Source: DoRothEA, low-confidence levels D and E
Confidence scale: A (highest, curated) to E (lowest, predicted from motifs or co-expression)

Confidence E, positive mode of regulation (128):
- Aars2 (alanyl-tRNA synthetase 2, mitochondrial)
- Abi2 (abl interactor 2)
- Acad10 (acyl-Coenzyme A dehydrogenase family, member 10)
- Acad12 (acyl-Coenzyme A dehydrogenase family, member 12)
- Acot11 (acyl-CoA thioesterase 11)
- Add3 (adducin 3)
- Afap1 (actin filament associated protein 1)
- Arhgap28 (Rho GTPase activating protein 28)
- Arhgef28 (Rho guanine nucleotide exchange factor 28)
- Ark2c (arkadia (RNF111) C-terminal like ring finger ubiquitin ligase 2C)
- Armcx1 (armadillo repeat containing, X-linked 1)
- Astn2 (astrotactin 2)
- Atcay (ATCAY kinesin light chain interacting caytaxin)
- Atf7ip (activating transcription factor 7 interacting protein)
- Atxn1 (ataxin 1)
- Bbs2 (Bardet-Biedl syndrome 2)
- Bbs9 (Bardet-Biedl syndrome 9)
- BC034090 (cDNA sequence BC034090)
- Blcap (bladder cancer associated protein)
- Ccdc125 (coiled-coil domain containing 125)
- Ccdc191 (coiled-coil domain containing 191)
- Ccser1 (coiled-coil serine rich 1)
- Cdon (cell adhesion associated, oncogene regulated)
- Cit (citron)
- Clip3 (CAP-GLY domain containing linker protein 3)
- Cnih4 (cornichon family AMPA receptor auxiliary protein 4)
- Cpeb3 (cytoplasmic polyadenylation element binding protein 3)
- Cpt1c (carnitine palmitoyltransferase 1c)
- Cyp39a1 (cytochrome P450, family 39, subfamily a, polypeptide 1)
- Disp1 (dispatched RND transporter family member 1)
- Dnali1 (dynein, axonemal, light intermediate polypeptide 1)
- Dst (dystonin)
- Ephb3 (Eph receptor B3)
- Ephx2 (epoxide hydrolase 2, cytoplasmic)
- Ermp1 (endoplasmic reticulum metallopeptidase 1)
- Esyt3 (extended synaptotagmin-like protein 3)
- Fam111a (family with sequence similarity 111, member A)
- Fam120c (family with sequence similarity 120, member C)
- Fam13c (family with sequence similarity 13, member C)
- Fbxw7 (F-box and WD-40 domain protein 7)
- Fermt1 (fermitin family member 1)
- Fgd6 (FYVE, RhoGEF and PH domain containing 6)
- Fign (fidgetin)
- Fignl1 (fidgetin-like 1)
- Focad (focadhesin)
- Galt (galactose-1-phosphate uridyl transferase)
- Git2 (GIT ArfGAP 2)
- Gli2 (GLI-Kruppel family member GLI2)
- Gramd1b (GRAM domain containing 1B)
- Gtf3c1 (general transcription factor III C 1)
- Herc6 (hect domain and RLD 6)
- Kat6b (K(lysine) acetyltransferase 6B)
- Klf8 (Kruppel-like transcription factor 8)
- Lrp6 (low density lipoprotein receptor-related protein 6)
- Maml2 (mastermind like transcriptional coactivator 2)
- Map1a (microtubule-associated protein 1 A)
- Map3k4 (mitogen-activated protein kinase kinase kinase 4)
- Meis2 (Meis homeobox 2)
- Mllt10 (myeloid/lymphoid or mixed-lineage leukemia; translocated to, 10)
- Mphosph9 (M-phase phosphoprotein 9)
- Mpped2 (metallophosphoesterase domain containing 2)
- Mtss2 (MTSS I-BAR domain containing 2)
- Nav3 (neuron navigator 3)
- Nek9 (NIMA (never in mitosis gene a)-related expressed kinase 9)
- Nfib (nuclear factor I/B)
- Nicn1 (nicolin 1)
- Nudt6 (nudix hydrolase 6)
- Nynrin (NYN domain and retroviral integrase containing)
- Ogfrl1 (opioid growth factor receptor-like 1)
- Ophn1 (oligophrenin 1)
- Pcbd2 (pterin 4 alpha carbinolamine dehydratase/dimerization cofactor of hepatocyte nuclear factor 1 alpha (TCF1) 2)
- Pdzrn3 (PDZ domain containing RING finger 3)
- Pfkm (phosphofructokinase, muscle)
- Pgap2 (post-GPI attachment to proteins 2)
- Plekhh1 (pleckstrin homology, MyTH4 and FERM domain containing H1)
- Plxnb3 (plexin B3)
- Popdc2 (popeye domain containing 2)
- Ppfibp1 (PTPRF interacting protein, binding protein 1 (liprin beta 1))
- Ppip5k1 (diphosphoinositol pentakisphosphate kinase 1)
- Ptgfrn (prostaglandin F2 receptor negative regulator)
- Ptk7 (PTK7 protein tyrosine kinase 7)
- Rad23a (RAD23 homolog A, nucleotide excision repair protein)
- Rad54b (RAD54 homolog B (S. cerevisiae))
- Rarb (retinoic acid receptor, beta)
- Rasal2 (RAS protein activator like 2)
- Rbfox2 (RNA binding protein, fox-1 homolog (C. elegans) 2)
- Rhoj (ras homolog family member J)
- Rnf207 (ring finger protein 207)
- Runx1t1 (RUNX1 translocation partner 1)
- Sema6a (sema domain, transmembrane domain (TM), and cytoplasmic domain, (semaphorin) 6A)
- Sesn3 (sestrin 3)
- Sh3pxd2a (SH3 and PX domains 2A)
- Shprh (SNF2 histone linker PHD RING helicase)
- Skida1 (SKI/DACH domain containing 1)
- Slc16a2 (solute carrier family 16 (monocarboxylic acid transporters), member 2)
- Slx4ip (SLX4 interacting protein)
- Spg11 (SPG11, spatacsin vesicle trafficking associated)
- Sptan1 (spectrin alpha, non-erythrocytic 1)
- Srgap3 (SLIT-ROBO Rho GTPase activating protein 3)
- Stau2 (staufen double-stranded RNA binding protein 2)
- Stox2 (storkhead box 2)
- Tbc1d19 (TBC1 domain family, member 19)
- Tet1 (tet methylcytosine dioxygenase 1)
- Tjp1 (tight junction protein 1)
- Tm7sf3 (transmembrane 7 superfamily member 3)
- Tmem178b (transmembrane protein 178B)
- Tmem65 (transmembrane protein 65)
- Tmod2 (tropomodulin 2)
- Tnfrsf19 (tumor necrosis factor receptor superfamily, member 19)
- Tnrc6b (trinucleotide repeat containing 6b)
- Trak1 (trafficking protein, kinesin binding 1)
- Trim2 (tripartite motif-containing 2)
- Ttc28 (tetratricopeptide repeat domain 28)
- Ubap2 (ubiquitin-associated protein 2)
- Vps52 (VPS52 GARP complex subunit)
- Zbtb20 (zinc finger and BTB domain containing 20)
- Zeb2 (zinc finger E-box binding homeobox 2)
- Zfp334 (zinc finger protein 334)
- Zfp420 (zinc finger protein 420)
- Zfp445 (zinc finger protein 445)
- Zfp521 (zinc finger protein 521)
- Zfp532 (zinc finger protein 532)
- Zfp618 (zinc finger protein 618)
- Zfp667 (zinc finger protein 667)
- Zfp827 (zinc finger protein 827)
- Zfp974 (zinc finger protein 974)
- Zmym3 (zinc finger, MYM-type 3)
- Zswim5 (zinc finger SWIM-type containing 5)
